Organism: Xenopus laevis
Source: Alliance of Genome Resources disease annotations
Evidence codes: IEA electronic annotation

Associated genes (15):
- adamts14.L (ADAM metallopeptidase with thrombospondin type 1 motif 14 L homeolog): implicated via orthology, IEA based on ADAMTS14 (Hsa)
- adamts14.S (ADAM metallopeptidase with thrombospondin type 1 motif 14 S homeolog): implicated via orthology, IEA based on ADAMTS14 (Hsa)
- bche.L (butyrylcholinesterase L homeolog): marker via orthology, IEA based on BCHE (Hsa)
- bche.S (butyrylcholinesterase S homeolog): marker via orthology, IEA based on BCHE (Hsa)
- bchel.L (butyrylcholinesterase like L homeolog): marker via orthology, IEA based on BCHE (Hsa)
- bchel.S: marker via orthology, IEA based on BCHE (Hsa)
- gc.S (group-specific component (vitamin D binding protein) S homeolog): marker via orthology, IEA based on GC (Hsa)
- grn.L (granulin L homeolog): implicated via orthology, IEA based on GRN (Hsa) | marker via orthology, IEA based on GRN (Hsa)
- il4r.L (interleukin 4 receptor L homeolog): implicated via orthology, IEA based on IL4R (Hsa)
- il4r.S (interleukin 4 receptor S homeolog): implicated via orthology, IEA based on IL4R (Hsa)
- mmp9.2.L (matrix metallopeptidase 9 gene 2 L homeolog): marker via orthology, IEA based on MMP9 (Hsa)
- mmp9.2.S (matrix metallopeptidase 9 gene 2 S homeolog): marker via orthology, IEA based on MMP9 (Hsa)
- mmp9.S (matrix metallopeptidase 9 gene 1 S homeolog): marker via orthology, IEA based on MMP9 (Hsa)
- shh.L (sonic hedgehog L homeolog): marker via orthology, IEA based on SHH (Hsa)
- shh.S (sonic hedgehog S homeolog): marker via orthology, IEA based on SHH (Hsa)

Disease: primary progressive multiple sclerosis
A multiple sclerosis that is characterized by steady worsening of neurologic functioning, without any distinct relapses or periods of remission. The rate of progression may vary over time, with occasional plateaus or temporary improvements, but the progression is continuous.
Identifier: DOID:0050784
Synonyms: PPMS; primary-progressive MS; progressive remittent multiple sclerosis
Parent terms: is a multiple sclerosis
